GO term: cardioblast migration to the midline involved in heart field formation
Species: Rattus norvegicus
Database: Gene Ontology annotations
Description: The orderly movement of a cardioblast toward the midline to form the heart field. A cardioblast is a cardiac precursor cell. It is a cell that has been committed to a cardiac fate, but will undergo more cell division rather than terminally differentiating.
Identifier: GO:0060975
Synonyms: cardiac progenitor cell midline migration; cardioblast midline convergence
Parent terms: is a cardioblast migration; is a cell migration to the midline involved in heart development; part of convergent extension involved in organogenesis
Aspect: biological process
Evidence codes: IEA electronic annotation; ISO sequence orthology

Genes annotated directly (1):
- Mesp1 (mesoderm posterior bHLH transcription factor 1): involved in, IEA; ISO
